Organism: Homo sapiens
Source: Enrichr library DisGeNET
Set type: genes associated with a disease
Resource: https://www.disgenet.org

Genes (10):
- ARTN (artemin)
- DRD2 (dopamine receptor D2)
- HTR1A (5-hydroxytryptamine receptor 1A)
- HTR2A (5-hydroxytryptamine receptor 2A)
- MDGA2 (MAM domain containing glycosylphosphatidylinositol anchor 2)
- MTR (5-methyltetrahydrofolate-homocysteine methyltransferase)
- PDE5A (phosphodiesterase 5A)
- PRL (prolactin)
- SLC6A4 (solute carrier family 6 member 4)
- TGFB1 (transforming growth factor beta 1)

Set: Sexual Dysfunction
